Organism: Homo sapiens
Source: Enrichr library Orphanet Augmented 2021
Set type: genes associated with a disease
Resource: http://www.orphadata.org/

Genes (111):
- NUP155 (nucleoporin 155)
- ARHGAP11A (Rho GTPase activating protein 11A)
- CDCA2 (cell division cycle associated 2)
- PALB2 (partner and localizer of BRCA2)
- SASS6 (SAS-6 centriolar assembly protein)
- NEIL3 (nei like DNA glycosylase 3)
- CHEK1 (checkpoint kinase 1)
- NUP107 (nucleoporin 107)
- DIAPH3 (diaphanous related formin 3)
- DNA2 (DNA replication helicase/nuclease 2)
- SUV39H2 (SUV39H2 histone lysine methyltransferase)
- KIF23 (kinesin family member 23)
- CLSPN (claspin)
- NUSAP1 (nucleolar and spindle associated protein 1)
- RAD18 (RAD18 E3 ubiquitin protein ligase)
- CIP2A (cellular inhibitor of PP2A)
- CENPL (centromere protein L)
- CDC6 (cell division cycle 6)
- NCAPG2 (non-SMC condensin II complex subunit G2)
- ZWILCH (zwilch kinetochore protein)
- PTEN (phosphatase and tensin homolog)
- DTL (denticleless E3 ubiquitin protein ligase adapter)
- WDR76 (WD repeat domain 76)
- BUB1 (BUB1 mitotic checkpoint serine/threonine kinase)
- KNL1 (kinetochore scaffold 1)
- PARPBP (PARP1 binding protein)
- BRCA2 (BRCA2 DNA repair associated)
- CKAP2 (cytoskeleton associated protein 2)
- BUB1B (BUB1 mitotic checkpoint serine/threonine kinase B)
- DBF4 (DBF4-CDC7 kinase regulatory subunit)
- NCAPG (non-SMC condensin I complex subunit G)
- MCM8 (minichromosome maintenance 8 homologous recombination repair factor)
- CKAP2L (cytoskeleton associated protein 2L)
- RAD51C (RAD51 paralog C)
- SGO2 (shugoshin 2)
- TIPIN (TIMELESS interacting protein)
- PRR11 (proline rich 11)
- TP53 (tumor protein p53)
- RAD50 (RAD50 double strand break repair protein)
- POLE2 (DNA polymerase epsilon 2, accessory subunit)
- SMC2 (structural maintenance of chromosomes 2)
- PCLAF (PCNA clamp associated factor)
- RFC3 (replication factor C subunit 3)
- EXO1 (exonuclease 1)
- PRIM1 (DNA primase subunit 1)
- CENPE (centromere protein E)
- DLGAP5 (DLG associated protein 5)
- MRE11 (MRE11 double strand break repair nuclease)
- PLK4 (polo like kinase 4)
- MCM10 (minichromosome maintenance 10 replication initiation factor)
- CEP152 (centrosomal protein 152)
- STIL (STIL centriolar assembly protein)
- ATAD5 (ATPase family AAA domain containing 5)
- FBXO5 (F-box protein 5)
- KIF14 (kinesin family member 14)
- RAD51AP1 (RAD51 associated protein 1)
- FANCD2 (FA complementation group D2)
- CENPF (centromere protein F)
- GINS4 (GINS complex subunit 4)
- TOP2A (DNA topoisomerase II alpha)
- KIF11 (kinesin family member 11)
- HJURP (Holliday junction recognition protein)
- NDC80 (NDC80 kinetochore complex component)
- CENPI (centromere protein I)
- NEK2 (NIMA related kinase 2)
- RFWD3 (ring finger and WD repeat domain 3)
- CHEK2 (checkpoint kinase 2)
- DDIAS (DNA damage induced apoptosis suppressor)
- MTBP (MDM2 binding protein)
- CENPK (centromere protein K)
- SHCBP1 (SHC binding and spindle associated 1)
- BARD1 (BRCA1 associated RING domain 1)
- PRIM2 (DNA primase subunit 2)
- KIF20B (kinesin family member 20B)
- NUF2 (NUF2 component of NDC80 kinetochore complex)
- FIRRM (FIGNL1 interacting regulator of recombination and mitosis)
- TTK (TTK protein kinase)
- SKA1 (spindle and kinetochore associated complex subunit 1)
- GTSE1 (G2 and S-phase expressed 1)
- AUNIP (aurora kinase A and ninein interacting protein)
- FANCM (FA complementation group M)
- TTF2 (transcription termination factor 2)
- WDHD1 (WD repeat and HMG-box DNA binding protein 1)
- ASPM (assembly factor for spindle microtubules)
- HELLS (helicase, lymphoid specific)
- ATAD2 (ATPase family AAA domain containing 2)
- MAD2L1 (mitotic arrest deficient 2 like 1)
- RAD51D (RAD51 paralog D)
- BLM (BLM RecQ like helicase)
- ESCO2 (establishment of sister chromatid cohesion N-acetyltransferase 2)
- FANCB (FA complementation group B)
- NBN (nibrin)
- KIF15 (kinesin family member 15)
- BRIP1 (BRCA1 interacting DNA helicase 1)
- RBL1 (RB transcriptional corepressor like 1)
- ORC1 (origin recognition complex subunit 1)
- SMC4 (structural maintenance of chromosomes 4)
- GINS1 (GINS complex subunit 1)
- MELK (maternal embryonic leucine zipper kinase)
- KIF18A (kinesin family member 18A)
- SGO1 (shugoshin 1)
- FANCI (FA complementation group I)
- BRCA1 (BRCA1 DNA repair associated)
- POLQ (DNA polymerase theta)
- RAD51 (RAD51 recombinase)
- MMS22L (MMS22 like, DNA repair protein)
- KNTC1 (kinetochore associated 1)
- HMMR (hyaluronan mediated motility receptor)
- SKA3 (spindle and kinetochore associated complex subunit 3)
- ERCC6L (ERCC excision repair 6 like DNA helicase)
- VRK1 (VRK serine/threonine kinase 1)

Set: Hereditary breast and ovarian cancer syndrome ORPHA:145
